Gene set: Enterovirus 71 Infection
Species: Homo sapiens
Database: Harmonizome dataset DisGeNET Gene-Disease Associations
Link: https://www.disgenet.org/browser/0/1/0/C3853962
Set type: disease
Association: gene-disease associations curated from genetic association studies
Measurement: genetic association by data aggregation from genome-wide association and other genetic association studies

Genes (20):
TLR3 THBD SCARB2 IRAK3 IFIH1 IL18 IL10 IL4 CXCL10 LGALS3 OAS3 TLR7 FN1 IFNA13 IFNA1 CXCL8 SELPLG MX1 NOS3 IL17F
